Set: Spondyloepiphyseal dysplasia, congenita
Species: Homo sapiens
Database: Enrichr library DisGeNET
Set type: genes associated with a disease
Resource: https://www.disgenet.org

Genes (9):
- ACAN (aggrecan)
- CANT1 (calcium activated nucleotidase 1)
- CCN6 (cellular communication network factor 6)
- COL2A1 (collagen type II alpha 1 chain)
- GLB1 (galactosidase beta 1)
- HAPLN1 (hyaluronan and proteoglycan link protein 1)
- HSPG2 (heparan sulfate proteoglycan 2)
- SULT2A1 (sulfotransferase family 2A member 1)
- ZAP70 (zeta chain of T cell receptor associated protein kinase 70)
